thin upper lip vermilion
Homo sapiens, Harmonizome dataset HPO Gene-Disease Associations

Height of the vermilion of the upper lip in the midline more than 2 SD below the mean. Alternatively, an apparently reduced height of the vermilion of the upper lip in the frontal view (subjective). (Human Phenotype Ontology, HP_0000219)

Link: http://compbio.charite.de/hpoweb/showterm?id=HP:0000219
Set type: phenotype
Association: gene-phenotype associations by mapping disease genes to disease phenotypes
Measurement: association by data aggregation

Genes (51):
CHST14, PIGV, WDR19, ZBTB18, MBD5, NDN, MID1, GNE, PQBP1, KMT2A, WNT5A, SEC23A, ACTB, SETD5, KDM5C, LMBRD1, TRPS1, OFD1, NIPBL, CTNNB1, IGF1R, ADSL, MAN1B1, ATIC, AP3B1,
ARID1B, PUF60, PMM2, B3GLCT, AGL, NALCN, ROR2, NOG, ATRX, PITX2, RNF135, MPC1, ADNP, RAD21, PAK3, SNRPN, CLP1, OPHN1, MED12, FBN1, PGAP3, KCNJ2, KIF11, SMAD4, ARX,
DPM2
